Disease: systemic scleroderma
Species: Rattus norvegicus
Database: Rat Genome Database disease ontology annotations
Description: A scleroderma that is characterized by fibrosis (or hardening) of the skin and major organs, as well as vascular alterations, and autoantibodies.
Identifier: DOID:418
Synonyms: progressive scleroderma; progressive systemic sclerosis; scleroderma syndrome; systemic sclerosis
Parent terms: is a scleroderma
Child terms with annotated genes: limited scleroderma (15); diffuse scleroderma (22); Reynolds Syndrome (1)
Evidence codes: IEP expression pattern; ISO sequence orthology; ISS sequence or structural similarity

Genes annotated directly (96):
- Il13 (interleukin 13): ISO PMID:15564778; ISO PMID:9034992
- Ifng (interferon gamma): treatment, ISO PMID:1418004
- RT1-Bb (RT1 class II, locus Bb): ISO from CTD PMID:20383147
- Col1a2 (collagen type I alpha 2 chain): ISO from CTD PMID:24706986
- Hmgb1 (high mobility group box 1): ISO PMID:18825489
- Eln (elastin): ISO PMID:22563211
- Il1b (interleukin 1 beta): susceptibility, ISO PMID:17444587
- Muc1 (mucin 1, cell surface associated): ISO PMID:19286849
- Mmp3 (matrix metallopeptidase 3): ISO PMID:15498049 | severity, ISO PMID:12051403
- Ptpn22 (protein tyrosine phosphatase, non-receptor type 22): ISO PMID:21131644
- Ptgs2 (prostaglandin-endoperoxide synthase 2): ISO PMID:21979415
- Icam1 (intercellular adhesion molecule 1): ISO PMID:1371389; ISO PMID:18759276 | disease progression, ISO PMID:8099861
- Notch4 (notch receptor 4): ISO PMID:21779181
- Cfb (complement factor B): ISO PMID:2803327
- F11r (F11 receptor): ISO PMID:19153103
- Bank1 (B-cell scaffold protein with ankyrin repeats 1): susceptibility, ISO PMID:19815934
- Cp (ceruloplasmin): ISO PMID:32630589
- Ager (advanced glycosylation end product-specific receptor): ISO PMID:18825489
- Clu (clusterin): ISO PMID:22350181
- Adamts13 (ADAM metallopeptidase with thrombospondin type 1 motif, 13): ISO PMID:12935979
- Ccl2 (C-C motif chemokine ligand 2): ISO PMID:19615053; ISO PMID:21285114 | severity, ISO PMID:21049277
- Edn1 (endothelin 1): ISO PMID:7653485
- RT1-Ba (RT1 class II, locus Ba): susceptibility, ISO PMID:11014350
- Vwf (von Willebrand factor): severity, ISO PMID:22596213
- Ngf (nerve growth factor): ISO PMID:21085492
- Sirt7 (sirtuin 7): ISO from CTD PMID:25707573
- Irf5 (interferon regulatory factor 5): ISO from CTD PMID:20383147
- Il1r1 (interleukin 1 receptor type 1): ISO PMID:1375465
- Agt (angiotensinogen): ISO PMID:17360781
- Cxcr6 (C-X-C motif chemokine receptor 6): ISO PMID:21303517
- Hnrnpl (heterogeneous nuclear ribonucleoprotein L): ISO PMID:21569507
- Nectin2 (nectin cell adhesion molecule 2): ISO from CTD PMID:27482699
- Cav1 (caveolin 1): ISO PMID:18759267 | susceptibility, ISO PMID:22402147
- Esr1 (estrogen receptor 1): susceptibility, ISO PMID:19032828
- Ccl4 (C-C motif chemokine ligand 4): ISO PMID:21285114
- Igfbp3 (insulin-like growth factor binding protein 3): ISO PMID:19004037
- Vegfa (vascular endothelial growth factor A): ISO PMID:16426919; ISO PMID:21636803; ISO PMID:22271757; 1 more
- Il27 (interleukin 27): ISO PMID:20705635
- Ccl20 (C-C motif chemokine ligand 20): ISO PMID:21742595
- Flt4 (Fms related receptor tyrosine kinase 4): ISO PMID:21865112
- Gstm1 (glutathione S-transferase mu 1): susceptibility, ISO PMID:15135176
- S1pr5 (sphingosine-1-phosphate receptor 5): ISO from CTD PMID:29033951
- Cnr1 (cannabinoid receptor 1): ISO from CTD PMID:27228633
- Bdnf (brain-derived neurotrophic factor): ISO PMID:21085492
- Il2 (interleukin 2): ISO PMID:2213757
- Arpc2 (actin related protein 2/3 complex, subunit 2): ISO PMID:17722226
- Cxcl9 (C-X-C motif chemokine ligand 9): ISO PMID:21049277; ISO PMID:21303517
- Selenop (selenoprotein P): ISO PMID:32630589
- F2 (coagulation factor II, thrombin): ISO PMID:9374919
- Anxa5 (annexin A5): severity, ISO PMID:21124692
- Hgf (hepatocyte growth factor): ISO PMID:24387171 | severity, ISO PMID:22286923 | treatment, ISO PMID:17049072
- Il17a (interleukin 17A): ISO PMID:22833167; ISO PMID:23335253
- Cx3cr1 (C-X3-C motif chemokine receptor 1): ISO PMID:15608300; ISO PMID:16584113; ISO PMID:23142052
- Slc11a1 (solute carrier family 11 member 1): ISO PMID:17876529
- Ccn2 (cellular communication network factor 2): ISO from CTD PMID:24706986
- Cxcl10 (C-X-C motif chemokine ligand 10): ISO PMID:21049277; ISO PMID:21303517
- Cd247 (Cd247 molecule): ISO from CTD PMID:20383147
- Fstl1 (follistatin-like 1): ISO from CTD PMID:27482699
- Acta2 (actin alpha 2, smooth muscle): ISO from CTD PMID:24706986
- Tslp (thymic stromal lymphopoietin): ISO PMID:23413283
- Il27ra (interleukin 27 receptor subunit alpha): ISO PMID:20705635
- Hdac5 (histone deacetylase 5): ISO from CTD PMID:27482699
- Il23r (interleukin 23 receptor): ISO PMID:19918037
- Pecam1 (platelet and endothelial cell adhesion molecule 1): ISO PMID:20228226
- Kdr (kinase insert domain receptor): ISO PMID:21865112; ISO PMID:22271757
- Ccl3 (C-C motif chemokine ligand 3): ISO PMID:21285114
- Ace (angiotensin I converting enzyme): ISO from GAD PMID:15118671; ISO PMID:17360781
- Mmp9 (matrix metallopeptidase 9): ISO PMID:15642145
- Rhob (ras homolog family member B): ISO from CTD PMID:21750679
- Fbn1 (fibrillin 1): ISO PMID:10395706; ISO PMID:11123012; ISS from MouseDO | susceptibility, ISO PMID:12384286
- Nat2 (N-acetyltransferase 2): susceptibility, ISO PMID:10599336
- Ccr2 (C-C motif chemokine receptor 2): ISO PMID:23142052
- Chi3l1 (chitinase 3 like 1): ISO PMID:16195162
- Mmp1 (matrix metallopeptidase 1): ISO PMID:22286923 | severity, ISO PMID:12051403
- Cnr2 (cannabinoid receptor 2): ISO from CTD PMID:27228633
- Jam3 (junctional adhesion molecule 3): ISO PMID:19439502; ISO PMID:23001478
- Tnip1 (TNFAIP3 interacting protein 1): ISO from CTD PMID:21750679
- Col1a1 (collagen type I alpha 1 chain): ISO PMID:1697606
- Gpx3 (glutathione peroxidase 3): ISO PMID:32630589
- Cd86 (CD86 molecule): ISO PMID:16790753
- Cxcr3 (C-X-C motif chemokine receptor 3): ISO PMID:21303517
- Il6 (interleukin 6): treatment, ISO PMID:23406616
- Serpine1 (serpin family E member 1): ISO PMID:26414805
- Serpinf2 (serpin family F member 2): ISO PMID:12595617
- Ccr6 (C-C motif chemokine receptor 6): ISO PMID:21742595
- Sirt1 (sirtuin 1): ISO from CTD PMID:25707573
- C3 (complement C3): ISO PMID:2803327
- Cx3cl1 (C-X3-C motif chemokine ligand 1): ISO PMID:15608300
- Pf4 (platelet factor 4): severity, ISO PMID:34556381
- Ccn1 (cellular communication network factor 1): ISO from CTD PMID:27482699
- Rbp4 (retinol binding protein 4): disease progression, ISO PMID:22211766
- Il4 (interleukin 4): ISO PMID:10473513; ISO PMID:9034992
- Cxcl16 (C-X-C motif chemokine ligand 16): ISO PMID:21303517
- Lta (lymphotoxin alpha): susceptibility, ISO PMID:10600011
- Csf1 (colony stimulating factor 1): IEP PMID:22700848
- Stat4 (signal transducer and activator of transcription 4): ISO from CTD PMID:20383147 | susceptibility, ISO PMID:19644887; ISO PMID:19950257

Genes annotated directly: ISS from MouseDO (4):
Col3a1, Fli1, Fosl2, Tgfbr1

Shown not to apply (5):
- Esr2 (estrogen receptor 2): no association, ISO PMID:19032828
- Il13 : no association, ISO PMID:22045834
- Il13ra1 (interleukin 13 receptor subunit alpha 1): no association, ISO PMID:22045834
- Il23r : no association, ISO PMID:18713787
- Ptpn22 : no association, ISO PMID:16464986

Further genes annotated to more specific terms (19):
- Adipoq (adiponectin, C1Q and collagen domain containing)
- Cenpc (centromere protein C)
- Ctss (cathepsin S)
- Cxcl6 (C-X-C motif chemokine ligand 6)
- Fas (Fas cell surface death receptor)
- Faslg (Fas ligand)
- Fcgr2a (Fc gamma receptor 2A)
- Il10 (interleukin 10)
- Il17f (interleukin 17F)
- Il25 (interleukin 25)
- Irak1 (interleukin-1 receptor-associated kinase 1)
- Jak2 (Janus kinase 2)
- Lbr (lamin B receptor)
- Pgf (placental growth factor)
- Tap1 (transporter 1, ATP binding cassette subfamily B member)
- Tap2 (transporter 2, ATP binding cassette subfamily B member)
- Tlr2 (toll-like receptor 2)
- Top2a (DNA topoisomerase II alpha)
- Wrn (WRN RecQ like helicase)
